Regulation by c-FLIP
Homo sapiens, Harmonizome dataset Reactome Pathways 2014

Link: http://www.reactome.org/PathwayBrowser/#/R-HSA-3371378
Set type: pathway

Genes (11):
CASP8, CFLAR, FADD, FAS, FASLG, RIPK1, TNFRSF10A, TNFRSF10B, TNFSF10, TRADD, TRAF2
